# myosin filament assembly

Organism: Drosophila melanogaster
Source: Gene Ontology annotations
Aspect: biological process
Evidence codes: IMP mutant phenotype

The aggregation, arrangement and bonding together of a filament composed of myosin molecules.

Genes annotated directly (3):
- Ack (Activated Cdc42 kinase): involved in, IMP PMID:18816840
- Ack-like (Activated Cdc42 kinase-like): involved in, IMP PMID:18816840
- unc-45 (uncoordinated 45): involved in, IMP PMID:21285246

Further genes annotated to more specific terms (3):
zip, sqh, fln

Identifier: GO:0031034
Parent terms: is a myosin filament organization; is a protein-containing complex assembly
Child terms with annotated genes: myosin II filament assembly (2); striated muscle myosin thick filament assembly (1)
